short-chain fatty acid transport
Escherichia coli K-12, Gene Ontology annotations

The directed movement of short-chain fatty acids into, out of or within a cell, or between cells, by means of some agent such as a transporter or pore. A short-chain fatty acid has an aliphatic tail containing fewer than 6 carbons.

Identifier: GO:0015912
Parent terms: is a fatty acid transport
Aspect: biological process
Evidence codes: IEP expression pattern; IMP mutant phenotype

Genes annotated directly (1):
- putP (proline:Na(+) symporter): acts upstream of or within, IEP PMID:17088459; IMP PMID:17088459
